# PD226673

Organism: Homo sapiens
Source: Probes & Drugs

Targets (7):
- RAB9A (RAB9A, member RAS oncogene family): biochemical pActivity 5.7
- NPC1 (NPC intracellular cholesterol transporter 1): biochemical pActivity 5.9
- FTL (ferritin light chain): biochemical pActivity 4.5
- SMN1 (survival of motor neuron 1, telomeric): biochemical pActivity 4.65
- AMPC: biochemical pActivity 5.25
- HSD17B10 (hydroxysteroid 17-beta dehydrogenase 10): biochemical pActivity 6.8
- TGR: biochemical pActivity 4.6
